Organism: Homo sapiens
Source: ChEA3 tissue library, cervix
Content: genes co-expressed with the factor in samples of this tissue

Co-expressed genes (299):
RP11-1023L17.1, TTN, ANKRD36C, DUXAP9, MTHFD1P1, RP1-106C24.1, BX004987.1, OGN, EDRF1, BMS1P22, ANKRD36, DOCK1, RP11-456J20.1, DGCR8, OMD, RBBP4P1, RP11-124L9.2, CFAP44, DDI1, PTEN, STXBP5L, ULK4, KRT20, TMEM161B, RP11-1264N5.1,
RP11-677N16.1, CH17-64J14.4, WRN, CECR7, ANKRD20A8P, CEP192, SMG1P5, BMS1P1, RAB11FIP1P1, B4GALNT2, BLK, SLC5A4, SMG1P7, GOLGA8IP, AC069063.2, POTEC, VPS13A, HERC1, FLRT1, GPR22, SMG1, CLDN18, INSYN2A, ATP8A2P2, DZIP1L,
LDHAL6B, RP11-420K10.1, RP11-173G21.1, SPICE1, TAS2R30, ENTPD4, PLEKHG1, KRT12, SMG1P1, CLASP2, SNX18P10, EIF3FP1, ZNF280D, ZNF75BP, CPLX2, AP000347.2, RIMKLB, RIC1, GARNL3, OVOS2P, SLC22A25, NBPF11, RP11-726G1.1, DMTF1, GUSBP4,
LRRN3, ALDH7A1P1, L3MBTL1, TAS2R15P, RP11-453N18.1, TAS2R46, BIRC6, ATM, OR2B2, TNPO1P1, ANKRD20A3P, MORC4, PLEKHA1, TAS2R14, GUSBP2, SREK1, TRPM7, SNX18P25, TAS2R18P, USP34, HSPA12A, SMAD2, SMG1P6, TAS2R19, HECTD2,
AC005042.2, LRP2BP, AIMP1P1, PHF14, SPECC1L, LRRC37A17P, RPSAP51, MGA, LDHAL6CP, DDX18P5, RYR2, CCDC171, WDR11, KCNK12, CTD-2553L13.7, SKINT1L, WI2-88277B6.1, ECM2, GUSBP1, RP11-187E13.3, B3GAT1, AC026348.1, HELLS, TAS2R13, MCM3AP,
POLA1, NDUFA9P1, PFN1P2, ESYT3, TACR1, RP11-343C2.10, FANCB, SYNE2, ERCC6L2, POLQ, KCNV2, KLRC4, RRAGB, ZNF248, ALMS1, TATDN2P2, C17orf78, TPCN2, GAPDHP42, ZNF780A, MPDZ, MEGF11, ARHGAP42, RP13-210D15.8, SHTN1,
RP3-453I5.2, TAS2R31, DDX18P1, RP11-767L7.1, TSC1, SMG1P3, NBEA, BRWD1, DYNC1LI2, LCORL, PROX2, RP11-807E13.2, WDR27, NUTM2D, RWDD4P1, SHPRH, L3HYPDH, AC002075.3, LINC00680, OR7A19P, KYNU, TAF1, AP004289.1, BICD1, RBM5,
PPHLN1, TEX9, ORC4, CCDC14, BCLAF3, TBC1D3B, TAB3, SNX18P1Y, GAPDHP39, RP11-98J23.1, PCNX1, RP11-472I20.6, VWDE, CASP8AP2, MDN1, SBF2, REV1, RIF1, KMT2C, CPLANE1, LRRC37B, RANBP17, EIF4A2, TMEM45A, BLOC1S6,
ZDHHC17, AL589743.1, RP11-820K3.4, NUDT13, ZNF81, RP11-974F13.5, NPIPA1, ATP10B, RP3-406C18.1, SPATA12, NUTM2B, CUZD1, DST, RCOR3, NANOGP4, ICE1, TMEM65, RLIMP1, CAPS2, PHF3, NSD3, UNC5C, BP-21264C1.1, CCDC93, RP11-43F13.1,
RP11-33B1.1, C1GALT1P1, BTAF1, TAS2R20, IGFL4, GPR135, METTL17, RP11-848G14.5, CEP295, CCDC144BP, PRTG, ANAPC5, NR2C2, CDC14B, RP1-154J13.3, SPIN3, ALG10, GS1-165B14.2, RPL23AP55, EFHC1, AC006042.8, OTULIN, DDHD1, GSTM2, HERC2P9,
RP11-203I2.2, HEMK2, SRD5A1, EEF1A1P3, TIMM23B, HMGB3P14, OR13K1P, OR51B6, SMG1P4, FTO, AP000925.2, AC024560.3, RP11-124L9.6, DHX57, REV3L, OR6L2P, MLYCD, BLTP1, KIAA0825, TAS2R50, RPAP2, LIPJ, GOLGA8N, ARHGAP11B, MON2,
DOCK5, CTD-2311M21.2, ZFAT, ANKRD18A, COL7A1, STXBP5, EFCAB6, STAG3L4, ZNF224, ZNF607, YPEL4, KLRC1, INVS, PUS7L, TIGD1, DDX11, TMEM182, FAR2P2, LMBR1, RGPD8, RNF138P1, CIBAR1, NBPF15, GADL1

Transcription factor: ZNF75D (zinc finger protein 75D)
